Organism: Mus musculus (genes given as human orthologs)
Source: Harmonizome dataset MPO Gene-Phenotype Associations
Set type: phenotype
Association: gene-phenotype associations from phenotyping studies of knockout mice
Measurement: association by various assays depending on phenotype

Genes (10):
- GBX2 (gastrulation brain homeobox 2)
- PHOX2B (paired like homeobox 2B)
- RPS7 (ribosomal protein S7)
- EFNB2 (ephrin B2)
- CITED2 (Cbp/p300 interacting transactivator with ED-rich tail 2)
- ZEB2 (zinc finger E-box binding homeobox 2)
- TCOF1 (treacle ribosome biogenesis factor 1)
- RET (ret proto-oncogene)
- SOX10 (SRY-box transcription factor 10)
- ZIC2 (Zic family zinc finger 2)

Gene set: decreased neural crest cell number
reduction in the number of ransient and migratory group of cells that emerge from the dorsal region of the neural tube and disperse to many peripheral locations to form various tissues of the adult (Mammalian Phenotype Ontology, MP_0009843)
Link: http://www.informatics.jax.org/searches/Phat.cgi?id=MP:0009843
